Disease: Autosomal dominant Robinow syndrome
Species: Homo sapiens
Database: Orphanet rare diseases and associated genes
Description: The more common type of Robinow syndrome (RS) characterized by mild to moderate limb shortening and abnormalities of the head, face and external genitalia.
Identifier: ORPHA:3107
Parent terms: is a Robinow syndrome

Associated genes (4):
- FZD2 (frizzled class receptor 2): disease-causing germline mutation(s), PMID:29276006
- DVL1 (dishevelled segment polarity protein 1): disease-causing germline mutation(s), PMID:25817016
- WNT5A (Wnt family member 5A): disease-causing germline mutation(s), PMID:19918918
- DVL3 (dishevelled segment polarity protein 3): disease-causing germline mutation(s), PMID:26924530
